response to exogenous dsRNA
Danio rerio, Gene Ontology annotations

Any process that results in a change in state or activity of a cell or an organism (in terms of movement, secretion, enzyme production, gene expression, etc.) as a result of an exogenous double-stranded RNA stimulus.

Identifier: GO:0043330
Synonyms: response to exogenous double-stranded RNA
Parent terms: is a response to dsRNA
Child terms with annotated genes: cellular response to exogenous dsRNA (1)
Aspect: biological process
Evidence codes: IBA biological aspect of ancestor; IDA direct assay

Genes annotated directly (6):
- ifnphi1 (interferon phi 1): acts upstream of or within, IDA PMID:16225395; IDA PMID:19201835
- ifnphi3 (interferon phi 3): involved in, IBA
- il12a (interleukin 12a): acts upstream of or within, IDA PMID:19201835
- il1b (interleukin 1, beta): acts upstream of or within, IDA PMID:19201835
- lta (lymphotoxin alpha (TNF superfamily, member 1)): acts upstream of or within, IDA PMID:19201835
- mxc (myxovirus (influenza virus) resistance C): acts upstream of or within, IDA PMID:19201835

Further genes annotated to more specific terms (1):
cgasa
